Gene list: pre-replicative complex assembly involved in nuclear cell cycle DNA replication (GO:0006267)
Species: Saccharomyces cerevisiae
Database: YeastEnrichr library GO Biological Process 2018
Set type: genes annotated to a Gene Ontology biological process

Genes (20):
- BMH2 (14-3-3 family protein BMH2)
- CDC45 (DNA replication initiation factor CDC45)
- CDC6 (AAA family ATPase CDC6)
- IPI1 (Ipi1p)
- IPI3 (chromatin-binding/pre-rRNA-processing protein IPI3)
- MCM2 (MCM DNA helicase complex subunit MCM2)
- MCM3 (MCM DNA helicase complex subunit MCM3)
- MCM4 (MCM DNA helicase complex subunit MCM4)
- MCM5 (MCM DNA helicase complex subunit MCM5)
- MCM6 (MCM DNA helicase complex subunit MCM6)
- MCM7 (DNA replication licensing factor MCM7)
- NOC3 (Noc3p)
- ORC1 (origin recognition complex subunit 1)
- ORC2 (origin recognition complex subunit 2)
- ORC3 (origin recognition complex subunit 3)
- ORC4 (origin recognition complex subunit 4)
- ORC5 (origin recognition complex subunit 5)
- ORC6 (origin recognition complex subunit 6)
- RIX1 (Rix1p)
- TAH11 (Tah11p)
